Organism: Homo sapiens
Source: Probes & Drugs

Targets (17):
- PTK2B (protein tyrosine kinase 2 beta): inhibitor; biochemical pActivity 6.6
- CSNK1D (casein kinase 1 delta): inhibitor; biochemical pActivity 5.79
- INSR (insulin receptor): inhibitor; biochemical pActivity 6.35
- CLK4 (CDC like kinase 4): inhibitor; biochemical pActivity 6.04
- MAPK9 (mitogen-activated protein kinase 9): inhibitor; biochemical pActivity 6.86
- MAPK8 (mitogen-activated protein kinase 8): inhibitor; biochemical pActivity 6.98
- IGF1R (insulin like growth factor 1 receptor): inhibitor; biochemical pActivity 6.11; cellular pActivity 8.43
- CLK1 (CDC like kinase 1): inhibitor; biochemical pActivity 5.92
- GRK5 (G protein-coupled receptor kinase 5): biochemical pActivity 5.6
- TNK1 (tyrosine kinase non receptor 1): inhibitor; biochemical pActivity 6.98
- GAK (cyclin G associated kinase): inhibitor; biochemical pActivity 7.08
- TTK (TTK protein kinase): inhibitor; biochemical pActivity 6.26
- EIF2AK1 (eukaryotic translation initiation factor 2 alpha kinase 1): inhibitor; biochemical pActivity 5.91
- MAPK10 (mitogen-activated protein kinase 10): inhibitor; biochemical pActivity 7.15
- CSNK1E (casein kinase 1 epsilon): inhibitor; biochemical pActivity 5.67
- FER (FER tyrosine kinase): inhibitor; biochemical pActivity 5.9
- GRK2 (G protein-coupled receptor kinase 2): biochemical pActivity 5.1

Compound: GSK1326255A
